Organism: Homo sapiens
Source: Harmonizome
curated annotations of genes with molecular functions

MOCS2 (molybdopterin synthase activity; Catalysis of the conversion of precursor Z to molybdopterin, the final step in molybdopterin biosynthesis. (Gene Ontology, GO_0030366))
CYP21A2 (steroid 21-monooxygenase activity; Catalysis of the reaction: a steroid + donor-H2 + O2 = a 21-hydroxysteroid + acceptor + H2O. (Gene Ontology, GO_0004509))
EP300, KAT5 (peptide butyryltransferase activity)
NUDT11, NUDT3, NUDT4, NUDT9 (bis(5'-adenosyl)-pentaphosphatase activity)
ABCA2, ABCB1, ABCB4 (ceramide floppase activity)
APRT, HPRT1, PRTFDC1 (purine phosphoribosyltransferase activity)
PNPLA2, PNPLA3, PNPLA4 (mono-olein transacylation activity; Catalysis of the reaction: mono-olein + mono-olein = diolein + glycerol. Mono-olein, also known as mono-oleoylglycerol, is the monoglyceride formed from oleic acid, 9-octodecenoic acid; diolein is also known as dioleoylglycerol. (Gene Ontology, GO_0051264))
FCGR1A, FCGR2B, FCGR3A (IgG receptor activity; Combining with an immunoglobulin of an IgG isotype via the Fc region, and transmitting the signal from one side of the membrane to the other to initiate a change in cell activity. (Gene Ontology, GO_0019770))
OSBPL5, OSBPL8 (phosphatidylserine transfer activity)
LHCGR (luteinizing hormone receptor activity; Combining with luteinizing hormone (also called lutropin) to initiate a change in cell activity. (Gene Ontology, GO_0004964))
PARK7, SAE1, SUMO1, UBA2, UBE2I (small protein activating enzyme binding; Interacting selectively and non-covalently with a small protein activating enzyme, such as ubiquitin-activating enzyme. (Gene Ontology, GO_0044388))
FHIT (adenylylsulfate-ammonia adenylyltransferase activity)
SLC17A6, SLC17A7, SLC17A8, UCP2 (membrane potential driven uniporter activity)
SLC13A2 (low-affinity sodium:dicarboxylate symporter activity; Catalysis of the transfer of a solute or solutes from one side of a membrane to the other according to the reaction: dicarboxylate(out) + Na+(out) = dicarboxylate(in) + Na+(in). In low-affinity transport the transporter is able to bind the solute only if it is present at very high concentrations. (Gene Ontology, GO_0015361))
SAMHD1 (guanyl deoxyribonucleotide binding; Interacting selectively and non-covalently with a guanyl deoxyribonucleotide, any compound consisting of guanosine esterified with (ortho)phosphate or an oligophosphate at any hydroxyl group on the deoxyribose moiety. (Gene Ontology, GO_0032560))
GALK1, GALK2 (galactokinase activity; Catalysis of the reaction: D-galactose + ATP = alpha-D-galactose 1-phosphate + ADP + 2 H(+). (Gene Ontology, GO_0004335))
CRY1, CRY2 (blue light photoreceptor activity; The function of absorbing and responding to electromagnetic radiation with a wavelength of approximately 400-470nm. The response may involve a change in conformation. (Gene Ontology, GO_0009882))
NNT (NAD(P)+ transhydrogenase activity; Catalysis of the reaction: NADPH + H+ + NAD+ = NADP+ + NADH + H+. (Gene Ontology, GO_0008746))
CYB5R1, CYB5R2, CYB5R3, CYB5R4, CYB5R5, NQO1 (cytochrome-b5 reductase activity, acting on NAD(P)H)
ERBB3, ERBB4, RTN4R (neuregulin receptor activity)
GLA, NAGA (alpha-galactosidase activity; Catalysis of the hydrolysis of terminal, non-reducing alpha-D-galactose residues in alpha-D-galactosides, including galactose oligosaccharides, galactomannans and galactohydrolase. (Gene Ontology, GO_0004557))
PGM3 (phosphoacetylglucosamine mutase activity; Catalysis of the reaction: N-acetyl-alpha-D-glucosamine 1-phosphate = N-acetyl-D-glucosamine 6-phosphate. (Gene Ontology, GO_0004610))
ADIPOR1, ADIPOR2, CMKLR1, CMKLR2 (adipokinetic hormone receptor activity)
NEMF (alpha-aminoacyl-tRNA binding)
CYP17A1 (steroid 17-alpha-monooxygenase activity; Catalysis of the reaction: a steroid + AH2 + O2 = a 17a-hydroxysteroid + A + H2O. (Gene Ontology, GO_0004508))
ADO (cysteamine dioxygenase activity; Catalysis of the reaction: cysteamine + O(2) = H(+) + hypotaurine. (Gene Ontology, GO_0047800))
SLC17A7 (sodium:inorganic phosphate symporter activity; Catalysis of the transfer of a solute or solutes from one side of a membrane to the other according to the reaction: Na+(out) + inorganic phosphate(out) = Na+(in) + inorganic phosphate(in). (Gene Ontology, GO_0015319))
CD320, CBLIF, MMAB, MMUT, TCN1, TCN2 (cobalamin binding; Interacting selectively and non-covalently with cobalamin (vitamin B12), a water-soluble vitamin characterized by possession of a corrin nucleus containing a cobalt atom. (Gene Ontology, GO_0031419))
APOBEC3G (dCTP deaminase activity)
CYP27A1, CYP2R1, CYP3A4 (vitamin D3 25-hydroxylase activity; Catalysis of the reaction: vitamin D3 + NADPH + H+ + O2 = calcidiol + NADP+ + H2O. (Gene Ontology, GO_0030343))

Collection: GO Molecular Function Annotations 2023
